# abnormal motor neuron dendrite morphology

Organism: Rattus norvegicus
Source: Rat Genome Database, Mammalian Phenotype annotations

any structural anomaly of the highly branched tree-like process of cells that innervate an effector (muscle or glandular) tissue and are responsible for transmission of motor impulses

Genes whose perturbation gives this phenotype (1):
- Cplx1 (complexin 1): PMID:31875236

Identifier: MP:0020336
Parent terms: is a abnormal dendrite morphology
